# Periapical Periodontitis

Organism: Homo sapiens
Source: DisGeNET, all sources
Class: Disease or Syndrome

Score 0.3 or more (1):
FGF2

Score 0.1 to 0.3 (5):
- IL17A (interleukin 17A)
- CCL2 (C-C motif chemokine ligand 2)
- CXCR2 (C-X-C motif chemokine receptor 2)
- CIITA (class II major histocompatibility complex transactivator)
- CCR2 (C-C motif chemokine receptor 2)

Score below 0.1, mostly text-mined (84):
- TNFSF11 (TNF superfamily member 11)
- IL1B (interleukin 1 beta)
- IL6 (interleukin 6)
- CXCL8 (C-X-C motif chemokine ligand 8)
- TNFRSF11B (TNF receptor superfamily member 11b)
- TNF (tumor necrosis factor)
- BTF3P11 (basic transcription factor 3 pseudogene 11)
- CD14 (CD14 molecule)
- CRP (C-reactive protein)
- SERPINB1 (serpin family B member 1)
- IL10 (interleukin 10)
- IL12B (interleukin 12B)
- MMP2 (matrix metallopeptidase 2)
- TLR4 (toll like receptor 4)
- SEMA3A (semaphorin 3A)
- SIRT1 (sirtuin 1)
- ALB (albumin)
- ALOX5 (arachidonate 5-lipoxygenase)
- BGLAP (bone gamma-carboxyglutamate protein)
- BTK (Bruton tyrosine kinase)
- CASP1 (caspase 1)
- COL1A1 (collagen type I alpha 1 chain)
- CRK (CRK proto-oncogene, adaptor protein)
- MAPK14 (mitogen-activated protein kinase 14)
- CTSK (cathepsin K)
- FCGR3A (Fc gamma receptor IIIa)
- FLNA (filamin A)
- FSHMD1A (facioscapulohumeral muscular dystrophy 1A)
- CXCL3 (C-X-C motif chemokine ligand 3)
- HIF1A (hypoxia inducible factor 1 subunit alpha)
- HSPB1 (heat shock protein family B (small) member 1)
- HSPB2 (heat shock protein family B (small) member 2)
- ICAM1 (intercellular adhesion molecule 1)
- IL1A (interleukin 1 alpha)
- KCNK3 (potassium two pore domain channel subfamily K member 3)
- LEP (leptin)
- MDK (midkine)
- MMP9 (matrix metallopeptidase 9)
- MYD88 (MYD88 innate immune signal transduction adaptor)
- OSM (oncostatin M)
- MAPK1 (mitogen-activated protein kinase 1)
- MAPK3 (mitogen-activated protein kinase 3)
- RELA (RELA proto-oncogene, NF-kB subunit)
- SPP1 (secreted phosphoprotein 1)
- SYT1 (synaptotagmin 1)
- TGFB1 (transforming growth factor beta 1)
- TIMP1 (TIMP metallopeptidase inhibitor 1)
- TLR2 (toll like receptor 2)
- WIPF1 (WAS/WASL interacting protein family member 1)
- WNT3 (Wnt family member 3)
- WNT5A (Wnt family member 5A)
- WNT11 (Wnt family member 11)
- WNT9B (Wnt family member 9B)
- AIMP2 (aminoacyl tRNA synthetase complex interacting multifunctional protein 2)
- FXR1 (FMR1 autosomal homolog 1)
- TP63 (tumor protein p63)
- FADD (Fas associated via death domain)
- TNFRSF11A (TNF receptor superfamily member 11a)
- NRP1 (neuropilin 1)
- HSPB3 (heat shock protein family B (small) member 3)
- ADIPOQ (adiponectin, C1Q and collagen domain containing)
- GRAP2 (GRB2 related adaptor protein 2)
- AIM2 (absent in melanoma 2)
- SEMA4D (semaphorin 4D)
- AHSA1 (activator of HSP90 ATPase activity 1)
- SIRT2 (sirtuin 2)
- ICOSLG (inducible T cell costimulator ligand)
- RNF19A (ring finger protein 19A, RBR E3 ubiquitin protein ligase)
- POLDIP2 (DNA polymerase delta interacting protein 2)
- SETD2 (SET domain containing 2, histone lysine methyltransferase)
- ICOS (inducible T cell costimulator)
- SIRT6 (sirtuin 6)
- CTNNBL1 (catenin beta like 1)
- GORASP1 (golgi reassembly stacking protein 1)
- WNK1 (WNK lysine deficient protein kinase 1)
- AOPEP (aminopeptidase O (putative))
- WNT3A (Wnt family member 3A)
- NLRP12 (NLR family pyrin domain containing 12)
- NLRP3 (NLR family pyrin domain containing 3)
- MIR143 (microRNA 143)
- MIR155 (microRNA 155)
- MIR335 (microRNA 335)
- TRAP
- LOC102723996 (ICOS ligand)

UMLS: C0031030
